Organism: Caenorhabditis elegans
Source: Alliance of Genome Resources disease annotations
Evidence codes: IEA electronic annotation

Associated genes (1):
- npp-3 (Nuclear Pore complex Protein): implicated via orthology, IEA based on NUP205 (Hsa)

Disease: nephrotic syndrome type 13
A familial nephrotic syndrome characterized by early onset of steroid-resistant nephrotic syndrome and focal segmental glomerulosclerosis that has material basis in homozygous mutation in the NUP205 gene on chromosome 7q33.
Identifier: DOID:0080381
Synonyms: NPHS13; NUP205-RELATED CONDITION
Parent terms: is a autosomal recessive disease; is a familial nephrotic syndrome
